Organism: Homo sapiens
Source: Enrichr library DisGeNET
Set type: genes associated with a disease
Resource: https://www.disgenet.org

Genes (34):
ABO, ADAMTS13, AMACR, ATP6AP1, ATP7A, CDAN1, G6PD, GALK1, GCLC, GPI, GSTM1, HMOX1, JAG1, MPV17, NPC1, NPC2, NR1I2, NR1I3, OSM, PEPD, PEX1, PEX3, PKLR, POU1F1, RNU4ATAC,
SMPD1, SPTA1, TBX19, TREX1, TRHR, UGT1A, UGT1A1, UTP4, VMA22

Gene set: Neonatal Jaundice
